IGKV1-5 (Homo sapiens): relations recorded in curated interaction databases

IGKV1-5 interacts with ATG5 (IntAct) [PMID 20562859]; GABARAPL1 (IntAct) [PMID 20562859]; IQCB1 (IntAct) [PMID 21565611]; METTL14 (IntAct) [PMID 29507755]; METTL3 (IntAct) [PMID 29507755]; SLX4 (IntAct) [PMID 19596235]; WTAP (IntAct) [PMID 29507755].